decreased protein localization to chromosome at CRE promoter
Schizosaccharomyces pombe, PomBase single-locus phenotype annotations

A cell phenotype observed in the vegetative growth phase of the life cycle in which the localization of a protein to CRE promoter in a chromosome is decreased.

Identifier: FYPO:0002925
Synonyms: decreased protein localisation to chromosome at CRE promoter; decreased protein localization to chromosome at CRE promoter during vegetative growth; decreased protein localization to M26 site; reduced protein localization to chromosome at CRE promoter
Parent terms: is a decreased protein localization to chromosome during vegetative growth

Genes whose perturbation gives this phenotype (2):
- atf1 (Atf-CREB family transcription factor Atf1): atf1delta (deletion, Chromatin immunoprecipitation experiment) PMID:24224056
- pcr1 (DNA-binding transcription factor Pcr1): pcr1delta (deletion, Chromatin immunoprecipitation experiment) PMID:24224056
